Gene list: ALUMINIUM LEVELS
Species: Homo sapiens
Database: Enrichr library GWAS Catalog 2025
Set type: genes mapped to variants associated with a trait
Resource: https://www.ebi.ac.uk/gwas

Genes (16):
ZFP37, PPP1R3B, GTF2IRD1, ICOS, THSD7B, LRRC28, ZNF804B, SULT1C3, SLC44A1, IL19, DLEU7, PARD3B, PTN, ABCA1, OAZ2, SULT1C2
